chr3 160404588 160404825
Homo sapiens, miEAA, miRBase Cluster precursor

microRNAs (2):
- hsa-mir-15b
- hsa-mir-16-2
